Gene set: Congenital generalized lipodystrophy type 1
Species: Homo sapiens
Database: Enrichr library Rare Diseases AutoRIF ARCHS4 Predictions
Set type: genes associated with a disease
Resource: https://amp.pharm.mssm.edu/geneshot/

Genes (200):
UGT2B4, ITIH3, UGT2B7, AOX1, PCOLCE2, AGXT, CYP4A22, CEBPA, PAH, CYP4F2, AQP7, SLC22A7, STBD1, HGFAC, FGL1, EHHADH, ADH1A, ABCG8, ASGR2, ITIH1, TF, F11, APOC4-APOC2, PLIN1, F2,
HAO1, MTND4P20, AGPAT2, FCN2, HPR, TRARG1, MTARC2, TMEM37, ACSM2B, C1R, ACOT12, HAO2, AOC3, ANG, FGA, SLC38A3, C14orf180, MLXIPL, RETSAT, HPD, NR1I2, SLC22A1, H6PD, PON1, CYP2E1,
RBP4, RP5-966M1.6, FTCD, TMBIM1, C8A, UROC1, SERPINF2, PXDC1, ADH4, HPN, PFKFB1, SERPINF1, CES1, TMPRSS6, CFH, F13B, SLC2A2, ACO1, GLYCTK, LPL, ALB, PCK1, SLCO1B1, F9, A1CF,
VTN, PLIN4, PGLYRP2, CHRDL1, FMO3, C2, PCYT2, SERPINA1, PLG, OTC, CFHR3, CIDEC, TAT, SEMA3G, ACADVL, MST1, BAAT, HSD17B6, SEC16B, CYP2C8, CIDEA, FABP4, ALDH1L1, SHMT1, DPYS,
UGT1A4, MBL2, APOC2, PLGLB2, DGAT2, FGG, ADH1C, CYP2D6, FGB, RP4-608O15.3, ACACB, ACSS2, INHBC, PC, APOC1, ACSM5, F7, HGD, ACSL1, APOA5, ADH1B, FZD4, ALDH2, C1S, F12,
FP325317.1, ACOX2, C6, C4BPA, PNPLA2, LDHD, HP, ITIH4, CFHR5, RARRES2, SERPINA4, ALDH4A1, AMBP, GYS2, CYP2C9, TMT1A, SAA1, TDO2, EPHX1, GJB1, PROC, UGT2B10, C3, C9, CFHR2,
CFB, ECM2, C3P1, AFM, ADIPOQ, G0S2, GPAM, OAF, THRSP, SLC25A47, APOH, SAA4, GLYAT, POR, C4A, EPAS1, ADH6, CYP8B1, BOK, CYP4A11, GPD1, MGLL, HRG, KNG1, MAT1A,
LIPE, ANGPTL3, GSN, C4B, CPB2, APCS, MYO1C, BHMT2, GPT, ARG1, PRODH2, GHR, C8B, CFHR4, TNS2, TSKU, ORM1, ORM2, AKR1C4, CYP2A6, HPX, NUCB1, SERPINC1, SERPING1, MAOB
